Organism: Homo sapiens
Source: Harmonizome dataset GeneRIF Biological Term Annotations
Set type: biological term
Association: gene-biological term associations from literature-supported statements describing functions of genes
Measurement: association by literature curation

Genes (36):
- STRA6 (signaling receptor and transporter of retinol STRA6)
- PPM1D (protein phosphatase, Mg2+/Mn2+ dependent 1D)
- MAPK14 (mitogen-activated protein kinase 14)
- GSN (gelsolin)
- UNG (uracil DNA glycosylase)
- TP53INP1 (tumor protein p53 inducible nuclear protein 1)
- NOTCH1 (notch receptor 1)
- YBX1 (Y-box binding protein 1)
- H1-2 (H1.2 linker histone, cluster member)
- MIR16-1 (microRNA 16-1)
- IGFBP7 (insulin like growth factor binding protein 7)
- JUN (Jun proto-oncogene, AP-1 transcription factor subunit)
- MIR15A (microRNA 15a)
- PLK4 (polo like kinase 4)
- HDGFL3 (HDGF like 3)
- FAS (Fas cell surface death receptor)
- TP53 (tumor protein p53)
- BAX (BCL2 associated X, apoptosis regulator)
- BCL2L1 (BCL2 like 1)
- PRODH (proline dehydrogenase 1)
- BCL2 (BCL2 apoptosis regulator)
- TP73 (tumor protein p73)
- CASP3 (caspase 3)
- MDM2 (MDM2 proto-oncogene)
- REPIN1 (replication initiator 1)
- PDGFRB (platelet derived growth factor receptor beta)
- RBL2 (RB transcriptional corepressor like 2)
- TP53BP2 (tumor protein p53 binding protein 2)
- MDM4 (MDM4 regulator of p53)
- H2AX (H2A.X variant histone)
- FASLG (Fas ligand)
- MIR17 (microRNA 17)
- MIR107 (microRNA 107)
- PTGS2 (prostaglandin-endoperoxide synthase 2)
- RCHY1 (ring finger and CHY zinc finger domain containing 1)
- PURA (purine rich element binding protein A)

Gene set: p53induced
